Organism: Danio rerio
Source: Gene Ontology annotations
Aspect: biological process
Evidence codes: IBA biological aspect of ancestor

Genes annotated directly (1):
- ficd (FIC domain protein adenylyltransferase): involved in, IBA

Further genes annotated to more specific terms (2):
ddrgk1, ufl1

GO term: regulation of IRE1-mediated unfolded protein response
Any process that modulates the frequency, rate or extent of the IRE1-mediated unfolded protein response.
Identifier: GO:1903894
Synonyms: regulation of endoplasmic reticulum unfolded protein response; IRE1 signaling; regulation of IRE1 branch of UPR; regulation of UPR signaling by IRE1 stress sensor
Parent terms: is a regulation of endoplasmic reticulum unfolded protein response
Regulates: regulates IRE1-mediated unfolded protein response
Child terms with annotated genes: negative regulation of IRE1-mediated unfolded protein response (2)
